# apoptotic process involved in morphogenesis

Organism: Canis lupus familiaris
Source: Gene Ontology annotations
Aspect: biological process
Evidence codes: IEA electronic annotation

Any apoptotic process that contributes to the shaping of an anatomical structure.

Genes annotated directly (1):
- PPP2R1B (protein phosphatase 2 scaffold subunit Abeta): involved in, IEA

Identifier: GO:0060561
Parent terms: is a apoptotic process involved in development; part of anatomical structure morphogenesis
